Organism: Homo sapiens
Source: miEAA, NPInter mature

microRNAs (5):
hsa-miR-151a-3p, hsa-miR-490-3p, hsa-miR-548c-3p, hsa-miR-642a-5p, hsa-miR-649

microRNA set: PGBD5
